Gene list: primary biliary cirrhosis
Species: Homo sapiens
Database: Harmonizome dataset DISEASES Experimental Gene-Disease Association Evidence Scores
Description: A liver cirrhosis characterized by chronic and slow progressive destruction of intrahepatic bile ducts. (Human Disease Ontology, DOID_12236)
Set type: disease
Association: gene-disease associations by integrating evidence from experimental studies
Measurement: genetic association by data aggregation from genome-wide association and other genetic association studies

Genes (24):
- NAB1 (NGFI-A binding protein 1)
- DENND1B (DENN domain containing 1B)
- TNFSF15 (TNF superfamily member 15)
- SPIB (Spi-B transcription factor)
- EXOC3L4 (exocyst complex component 3 like 4)
- CXCR5 (C-X-C motif chemokine receptor 5)
- CLEC16A (C-type lectin domain containing 16A)
- MANBA (mannosidase beta)
- IL12RB2 (interleukin 12 receptor subunit beta 2)
- CAPSL (calcyphosine like)
- RAD51B (RAD51 paralog B)
- RPS6KA4 (ribosomal protein S6 kinase A4)
- TNPO3 (transportin 3)
- RPL3 (ribosomal protein L3)
- TNFRSF1A (TNF receptor superfamily member 1A)
- IKZF3 (IKAROS family zinc finger 3)
- TIMMDC1 (translocase of inner mitochondrial membrane domain containing 1)
- POU2AF1 (POU class 2 homeobox associating factor 1)
- PLCL2 (phospholipase C like 2)
- IL7R (interleukin 7 receptor)
- ELMO1 (engulfment and cell motility 1)
- EIF4E (eukaryotic translation initiation factor 4E)
- FBXL20 (F-box and leucine rich repeat protein 20)
- STAT4 (signal transducer and activator of transcription 4)
